regulation of Ras protein signal transduction
Saccharomyces cerevisiae S288C, Gene Ontology annotations

Any process that modulates the frequency, rate or extent of Ras protein signal transduction.

Identifier: GO:0046578
Parent terms: is a regulation of small GTPase mediated signal transduction
Regulates: regulates Ras protein signal transduction
Child terms with annotated genes: positive regulation of Ras protein signal transduction (3); negative regulation of Ras protein signal transduction (5)
Aspect: biological process
Evidence codes: IBA biological aspect of ancestor; IMP mutant phenotype; IPI physical interaction

Genes annotated directly (3):
- SLY1 (syntaxin-binding protein): involved in, IMP PMID:1990290
- TFS1 (Tfs1p): involved in, IMP PMID:15075275; IPI with IRA2 PMID:15075275; IBA
- YLR179C (uncharacterized protein): involved in, IBA

Further genes annotated to more specific terms (7):
- BCY1 (cAMP-dependent protein kinase regulatory subunit BCY1)
- CYR1 (adenylate cyclase)
- GPB1 (Gpb1p)
- GPB2 (Gpb2p)
- IRA1 (GTPase-activating protein IRA1)
- IRA2 (Ras GTPase activating protein IRA2)
- SRV2 (adenylate cyclase-binding protein)
